# HAND2 (heart and neural crest derivatives expressed 2)

Organism: Homo sapiens
Source: ChEA3 tissue library, osteoblast
Content: genes co-expressed with the factor in samples of this tissue

Co-expressed genes (300):
CPM TIMP4 HS3ST4 ALDH1A2 ANGPTL7 ANGPT1 CIDEC TMEM196 FMO1 CYP4F27P EXTL2P1 RP11-430A19.2 NCBP2L PTX3 RP11-535I24.2 SSTR5 RXFP2 MMP7 FABP4 ACKR1 RARRES2P2 AC226119.4 CADM3 CDH20 OR10AB1P
VSNL1 HOXA13 FKBP5 RP11-18M17.1 SCARA5 SLPI RP11-475C16.1 OR7E87P NEBL MMP13 CTXN3 NR2F1 DSC3 FOXO1 CHRDL2 RP11-483K5.2 FMO2 TSHR KRT223P MTND5P32 AC006335.2 RP11-529I21.2 ADRA2A SCUBE2 SLC16A12
PPP1R1C RP11-241I20.4 RPS7P8 RP11-12M9.3 SLCO6A1 ROR2 MME PDGFD APOC4-APOC2 SERPINF1 LAMA2 CCL13 CTD-3107M8.2 MRPS21P3 TPM3P8 RASL10B RP11-153M7.1 C15orf61 CLEC14A CILP PDGFRL THBS4 CDKN1C OCA2 SNX18P27
IMPA2 NEFL RBM46 RP11-350D17.3 METTL21C OFD1P2Y CCND3P1 RP11-566F5.1 C11orf86 CMTM8 ZNF402P DSC2 DENND10P1 GPX3 CILP2 AC008155.2 PTGFR PDZD2 HOXD11 SLC7A10 CACNB2 RP11-810P12.1 RPS23P2 OR5P4P CORIN
FMO4 KCNE3 STEAP4 SOX13 CLEC3B AKR1C8 RP11-467L19.8 PRAC1 TMEM204 CYP4F62P AKR1C2 C4B CCDC192 AKR1C3 KDR CSRNP3 HSPA2 RP11-356C4.6 LRRTM3 ADAMTSL2 AGTR1 RAD51AP2 RP11-293D9.2 KCNK1 HOXA11
STMN2 ARHGAP6 ABCB11 RP3-435K13.1 HOXA10 PPIAP25 AK2P2 SYN2 DUSP23 PAPLN AC066615.1 CASP5 ST13P12 RP3-514P16.1 TLE6 CHI3L1 HNRNPA1P30 HMGB1P11 IL1R2 MRO SVEP1 CCDC170 GRM4 CCDC85A CST3
RERG TSPAN8 CA8 RP11-368J22.2 TAS2R2 MDGA2 SEMA3E FSTL5 ATP4B CDIPT IP6K3 PCDHGB6 GCOM1 KIZ HOXD10 PPARG MORF4L1P5 THRAP3P1 SESN1 GPM6B OPN3 RP11-159H20.3 KLF5 FAM20A C6
FAR2P1 ART1 HOXD9 TSC22D3 URB1 CTD-2313J17.3 HR HCLS1 GSTO3P RP11-130L8.3 KLRC4-KLRK1 HMGN2P15 AC007560.1 SLC44A1 TMEM240 RP11-1H15.1 CFHR1 STIM1 MYZAP AC004692.5 KLF2P1 GALNTL5 SCX INSL5 SPOCK2
PPIAL4D SCRG1 SCNN1A RP11-451M19.2 EXOC5P1 GCLC CDC42EP5 PTGER2 CRP SULT1E1 PCOLCE PTPRD PRG4 VN1R5 ACSL1 PNMA8B MTUS1 RIN2 MXD4 KLF15 RP13-198D9.4 CCDC69 MAP2K6 U82695.5 CTD-3092A11.3
PCBP3 OTC CTD-2262B20.1 PCDHAC2 RPL6P25 FKBP4P1 RP5-1106E3.1 RPL5P22 RPL7AP31 TLR4 RP4-559A3.7 SMARCD2 NRP2 TSPAN4 EEF2 SLC8B1 RPL19P13 DAP3P1 ZHX3 FOXO3 KLF2P4 RP4-791C19.1 ZNF467 CFH FEZ2
RP11-136F16.2 RP11-557J10.3 ATP8B4 HINT1P1 TNFRSF1A CTD-3006G17.2 ELANE CERS6 TBL1X SERPINB7 CFL1P6 RP11-267D19.2 TBX19 MGST1 IGFBP2 ACSS1 C2CD4B SRPX IL20RB TRDC EVA1C NXPE2P1 DEF6 AC005822.1 TEX13A
IGF2BP2 C8orf89 MS4A5 PER1 DCAF12L2 CTAG1A AC005281.1 COMP CPEB3 RNASEK-C17orf49 GPR88 KRT18P14 KLHL29 TNFRSF6B MAP1LC3C RHOXF1 REPS2 TPT1P5 FAR2P2 EBPL ANGPTL2 C19orf38 KB-1683C8.1 RP11-101E3.5 LOC100421166
